RPL22 (Homo sapiens): relations recorded in curated interaction databases

RPL22 interacts with AATF (BioGRID) [PMID 31363146]; ABCE1 (BioGRID) [PMID 35271311]; ACE2 (BioGRID) [PMID 36057605]; ACTB (IntAct/BioGRID) [PMID 15047060, 26496610]; ADARB1 (BioGRID) [PMID 32433965]; AGR2 (BioGRID) [PMID 30575818]; AGRN (BioGRID) [PMID 29872149]; AHSA1 (BioGRID) [PMID 26693507]; ANLN (BioGRID) [PMID 31586073]; ANXA1 (IntAct) [PMID 15047060]; ANXA2 (IntAct) [PMID 15047060]; ANXA6 (IntAct) [PMID 15047060]; AP2M1 (IntAct/BioGRID) [PMID 32296183]; ARAF (BioGRID) [PMID 29777862]; ARFGAP1 (BioGRID) [PMID 22863883]; ARIH2 (BioGRID) [PMID 31253590]; ARRB1 (IntAct/BioGRID) [PMID 17620599]; ARRB2 (IntAct/BioGRID) [PMID 17620599]; ASXL3 (BioGRID) [PMID 36180891]; ATG13 (BioGRID) [PMID 35271311]; ATG16L1 (BioGRID) [PMID 37689310]; ATG4B (BioGRID) [PMID 35271311]; ATG7 (BioGRID) [PMID 35271311]; ATP1B3 (BioGRID) [PMID 26344197]; ATP5F1A (IntAct) [PMID 15047060].
RPL22 interacts with ATXN1 (IntAct) [PMID 32814053]; AURKA (BioGRID) [PMID 23443559]; AURKB (BioGRID) [PMID 31586073]; BAG1 (BioGRID) [PMID 34428256]; BAG4 (IntAct/BioGRID) [PMID 27107012]; BAP1 (BioGRID) [PMID 35446349]; BBX (BioGRID) [PMID 33961781]; BEND7 (IntAct/BioGRID) [PMID 32296183]; BIRC3 (BioGRID) [PMID 30948266]; BMP4 (BioGRID) [PMID 27684187]; BOP1 (BioGRID) [PMID 33961781]; BRIX1 (BioGRID) [PMID 33961781]; BTF3 (BioGRID) [PMID 33644029]; C1QBP (IntAct) [PMID 26184334]; CALD1 (BioGRID) [PMID 35271311]; CALM1 (BioGRID) [PMID 15840729]; CALM2 (BioGRID) [PMID 15840729]; CALM3 (BioGRID) [PMID 15840729]; CAND1 (IntAct/BioGRID) [PMID 21145461]; CAPRIN1 (BioGRID) [PMID 35271311]; CAPZB (BioGRID) [PMID 35271311]; CBX8 (IntAct/BioGRID) [PMID 26496610]; CCAT1 (BioGRID) [PMID 34431227]; CCDC8 (BioGRID) [PMID 24711643]; CCNF (BioGRID) [PMID 33729478].
RPL22 interacts with CD4 (IntAct/BioGRID) [PMID 15047060]; CD81 (BioGRID) [PMID 23463506]; CDC42 (IntAct/BioGRID) [PMID 20936779, 31980649]; CDC5L (IntAct) [PMID 20467437]; CDC73 (BioGRID) [PMID 27462432]; CDK2 (BioGRID) [PMID 21319273]; CDK7 (BioGRID) [PMID 36042349]; CEBPZ (BioGRID) [PMID 33961781]; CENPB (BioGRID) [PMID 33961781]; CEP57 (BioGRID) [PMID 23443559]; CEP76 (BioGRID) [PMID 23443559]; CHD3 (BioGRID) [PMID 28977666]; CHD4 (BioGRID) [PMID 28977666]; CHMP4B (BioGRID) [PMID 31586073]; CIAO1 (BioGRID) [PMID 37689310]; CIT (BioGRID) [PMID 31586073]; COPS5 (IntAct/BioGRID) [PMID 21145461]; CRB1 (IntAct) [PMID 26184334]; CSE1L (IntAct/BioGRID/HPRD) [PMID 16169070]; CSNK2A1 (BioGRID) [PMID 35271311]; CSNK2A2 (BioGRID) [PMID 35271311]; CT45A1 (IntAct/BioGRID) [PMID 32296183]; CTBP1 (IntAct) [PMID 31041561]; CTCF (BioGRID) [PMID 35271311]; CUL1 (IntAct/BioGRID) [PMID 21145461].
RPL22 interacts with CUL2 (IntAct/BioGRID) [PMID 21145461]; CUL3 (IntAct/BioGRID) [PMID 21145461, 35563538]; CUL4A (IntAct/BioGRID) [PMID 21145461]; CUL5 (IntAct/BioGRID) [PMID 21145461]; CWC22 (BioGRID) [PMID 33961781]; CYLD (BioGRID) [PMID 27591049]; DDIT4L (IntAct/BioGRID) [PMID 32296183]; DDRGK1 (BioGRID) [PMID 32807901]; DDX21 (BioGRID) [PMID 33961781, 35271311]; DDX24 (BioGRID) [PMID 33961781]; DDX27 (BioGRID) [PMID 33961781]; DDX31 (BioGRID) [PMID 33961781]; DDX3X (IntAct) [PMID 15047060]; DDX5 (IntAct) [PMID 15047060]; DDX51 (BioGRID) [PMID 33961781]; DDX6 (IntAct/BioGRID) [PMID 26184334, 35271311]; DHFR2 (BioGRID) [PMID 34079125]; DHRS2 (IntAct) [PMID 15047060]; DHX15 (BioGRID) [PMID 22939629]; DHX30 (BioGRID) [PMID 33961781]; DNAJC2 (BioGRID) [PMID 35271311]; DRG1 (BioGRID) [PMID 35271311]; DUX4 (IntAct/BioGRID) [PMID 26816005]; DYNLT1 (BioGRID) [PMID 28718761]; ECT2 (BioGRID) [PMID 31586073].
RPL22 interacts with EED (BioGRID) [PMID 24457600]; EEF1B2 (IntAct) [PMID 15047060]; EFTUD2 (BioGRID) [PMID 28515276]; EGFR (BioGRID) [PMID 24797263]; EIF1B (IntAct) [PMID 17353931]; EIF2S3 (BioGRID) [PMID 35271311]; EIF3B (IntAct/BioGRID) [PMID 15047060, 35271311]; EIF3C (IntAct) [PMID 15047060]; EIF3D (IntAct) [PMID 15047060]; EIF3E (IntAct/BioGRID) [PMID 15047060, 26496610]; EIF3G (BioGRID) [PMID 35271311]; EIF3I (IntAct) [PMID 15047060]; EIF3K (IntAct) [PMID 15047060]; EIF3M (IntAct) [PMID 15047060]; EIF4A2 (IntAct) [PMID 15047060]; EIF4B (BioGRID) [PMID 29228324]; EIF5 (BioGRID) [PMID 35271311]; EMC4 (BioGRID) [PMID 35271311]; EMC9 (BioGRID) [PMID 35271311]; ENO1 (IntAct) [PMID 15047060, 26184334]; ENY2 (BioGRID) [PMID 35271311]; EPB41L5 (BioGRID) [PMID 33961781]; ESR1 (IntAct/BioGRID) [PMID 21182205]; EZH2 (BioGRID) [PMID 36517590]; FANCD2 (BioGRID) [PMID 31180492].
RPL22 interacts with FARSB (IntAct) [PMID 15047060]; FAU (IntAct) [PMID 25901680, 29143818]; FBP1 (BioGRID) [PMID 32041737]; FBXL19 (IntAct/BioGRID) [PMID 24981860]; FBXW7 (BioGRID) [PMID 33658012]; FGF11 (IntAct/BioGRID) [PMID 32296183]; FGFR1 (IntAct/BioGRID) [PMID 31980649]; FMR1 (IntAct) [PMID 31413325]; FN1 (BioGRID) [PMID 19738201]; FOLR1 (BioGRID) [PMID 34185411]; FTSJ3 (BioGRID) [PMID 33961781]; FUS (IntAct) [PMID 27460707]; FZR1 (BioGRID) [PMID 33306668]; G3BP1 (BioGRID) [PMID 35271311]; G3BP2 (BioGRID) [PMID 35271311]; GABARAP (IntAct) [PMID 20562859]; GABARAPL1 (IntAct) [PMID 20562859]; GABARAPL2 (IntAct) [PMID 17353931, 20562859]; GAPDH (IntAct) [PMID 15047060]; GNAI2 (IntAct) [PMID 15047060]; GNB2 (BioGRID) [PMID 37689310]; GNL2 (BioGRID) [PMID 33961781]; GRWD1 (BioGRID) [PMID 29991511]; GSPT1 (BioGRID) [PMID 35271311]; GTF3C4 (BioGRID) [PMID 22863883].
RPL22 interacts with GTPBP4 (BioGRID) [PMID 33961781]; H1-8 (IntAct/BioGRID) [PMID 30021884]; H2BC10 (IntAct) [PMID 15047060]; H2BC15 (IntAct/BioGRID) [PMID 32296183]; H2BC4 (IntAct) [PMID 15047060]; H2BC6 (IntAct) [PMID 15047060]; H2BC7 (IntAct) [PMID 15047060]; H2BC8 (IntAct) [PMID 15047060]; H4C1 (BioGRID) [PMID 30804502]; H4C11 (BioGRID) [PMID 30804502]; H4C12 (BioGRID) [PMID 30804502]; H4C13 (BioGRID) [PMID 30804502]; H4C14 (BioGRID) [PMID 30804502]; H4C15 (BioGRID) [PMID 30804502]; H4C16 (BioGRID) [PMID 30804502]; H4C2 (BioGRID) [PMID 30804502]; H4C3 (BioGRID) [PMID 30804502]; H4C4 (BioGRID) [PMID 30804502]; H4C5 (BioGRID) [PMID 30804502]; H4C6 (BioGRID) [PMID 30804502]; H4C8 (BioGRID) [PMID 30804502]; H4C9 (BioGRID) [PMID 30804502]; HCK (IntAct/BioGRID) [PMID 31980649]; HDAC6 (BioGRID) [PMID 35676659]; HDGF (IntAct/BioGRID) [PMID 21907836].
RPL22 interacts with HDGFL2 (BioGRID) [PMID 35831314]; HERC2 (BioGRID) [PMID 29511261]; HEXB (BioGRID) [PMID 22863883]; HEXIM1 (BioGRID) [PMID 29845934]; HMGB1 (IntAct/BioGRID) [PMID 29721183]; HMGB2 (BioGRID) [PMID 35271311]; HNRNPA1 (IntAct) [PMID 15047060, 26184334]; HNRNPA2B1 (IntAct) [PMID 15047060, 26184334]; HNRNPD (IntAct) [PMID 15047060]; HNRNPH1 (IntAct) [PMID 15047060]; HNRNPM (BioGRID) [PMID 22939629]; HNRNPU (IntAct/BioGRID) [PMID 26344197, 26496610]; HSP90AA1 (IntAct) [PMID 15047060]; HSP90AB1 (IntAct) [PMID 15047060]; HSPA1A (BioGRID) [PMID 32687490]; HSPA1B (BioGRID) [PMID 32687490]; HSPA7 (BioGRID) [PMID 32687490]; HSPA8 (IntAct) [PMID 15047060]; HSPD1 (IntAct) [PMID 15047060]; HTRA3 (IntAct) [PMID 29477555]; HTT (IntAct) [PMID 32814053]; HUWE1 (BioGRID) [PMID 25147182]; ICAM1 (BioGRID) [PMID 23463506]; IGF2BP3 (BioGRID) [PMID 35031058]; IGSF8 (BioGRID) [PMID 23463506].
RPL22 interacts with IKBKE (IntAct) [PMID 17353931]; IL7R (BioGRID) [PMID 23151878]; ILF3 (BioGRID) [PMID 22939629, 35271311]; INS (BioGRID) [PMID 32457219]; ITFG1 (BioGRID) [PMID 25437307]; ITGA4 (BioGRID) [PMID 22623428]; JUN (IntAct) [PMID 25609649]; KATNIP (IntAct) [PMID 26714646]; KIF14 (BioGRID) [PMID 31586073]; KIF20A (BioGRID) [PMID 31586073]; KIF23 (BioGRID) [PMID 31586073]; KNOP1 (BioGRID) [PMID 33961781]; KPNA5 (IntAct) [PMID 25158218]; KPNB1 (IntAct) [PMID 15047060]; L1TD1 (IntAct) [PMID 25702638]; LARP7 (BioGRID) [PMID 29845934]; LCK (IntAct) [PMID 15047060]; LGALS9 (BioGRID) [PMID 31995728]; LIN28A (IntAct) [PMID 34816099]; LOXL2 (BioGRID) [PMID 31409639]; LRPPRC (IntAct) [PMID 15047060]; LRRK2 (IntAct) [PMID 31046837]; LSM12 (IntAct) [PMID 26184334]; LUC7L2 (BioGRID) [PMID 26344197]; LUZP4 (BioGRID) [PMID 25662211].
RPL22 interacts with MAGEB2 (IntAct) [PMID 17353931]; MAP1B (BioGRID) [PMID 35777956]; MAP1LC3B (IntAct) [PMID 20562859]; MAP3K14 (IntAct) [PMID 14743216]; MAPK1 (IntAct/BioGRID) [PMID 31980649]; MAPK14 (IntAct/BioGRID) [PMID 18230642, 18624398]; MAPT (IntAct) [PMID 26269332]; MCM2 (BioGRID) [PMID 25963833]; MDM2 (BioGRID) [PMID 29207594]; MEPCE (BioGRID) [PMID 29845934]; METAP2 (BioGRID) [PMID 35271311]; METTL14 (IntAct/BioGRID) [PMID 29507755]; MEX3C (IntAct) [PMID 22863774]; MINDY4 (BioGRID) [PMID 29795372]; MME (IntAct) [PMID 15047060]; MRFAP1 (BioGRID) [PMID 22038470]; MST1R (BioGRID) [PMID 35384245]; MYC (BioGRID) [PMID 29467282, 35013218, 36424410]; MYCN (BioGRID) [PMID 35013218]; MYH9 (IntAct/BioGRID) [PMID 26496610]; MYL12A (IntAct) [PMID 15047060]; MYL6 (IntAct) [PMID 15047060]; NAF1 (BioGRID) [PMID 33961781]; NCAPH (BioGRID) [PMID 35271311]; NCBP1 (IntAct) [PMID 32960270].
RPL22 interacts with NCL (IntAct/BioGRID) [PMID 15047060, 27049334]; NEK4 (IntAct/BioGRID) [PMID 25798074]; NFX1 (BioGRID) [PMID 17267499, 31059266]; NINL (BioGRID) [PMID 26485645]; NIP7 (BioGRID) [PMID 33961781]; NMNAT1 (BioGRID) [PMID 33961781]; NOC2L (BioGRID) [PMID 33961781]; NOC3L (BioGRID) [PMID 33961781]; NOP56 (IntAct/BioGRID) [PMID 26496610]; NPM1 (IntAct/BioGRID) [PMID 15047060, 26496610, 35271311]; NR2C2 (BioGRID) [PMID 30463901]; NSFL1C (IntAct/BioGRID/HPRD) [PMID 16169070]; NUCKS1 (BioGRID) [PMID 35271311]; NUDCD2 (BioGRID) [PMID 32665550]; NVL (BioGRID) [PMID 33961781]; OGT (BioGRID) [PMID 32994395]; PA2G4 (IntAct) [PMID 33479117]; PAFAH1B1 (BioGRID) [PMID 37689310]; PAK4 (IntAct) [PMID 29100370]; PAN2 (BioGRID) [PMID 23398456]; PCNA (IntAct) [PMID 26030842]; PDZD8 (BioGRID) [PMID 35271311]; PHB1 (IntAct/BioGRID) [PMID 15047060, 27025967]; PHF6 (BioGRID) [PMID 22720776]; PHKA1 (BioGRID) [PMID 22939629].
RPL22 interacts with PIAS1 (BioGRID) [PMID 34537242]; PIH1D1 (BioGRID) [PMID 28515276]; PINK1 (BioGRID) [PMID 31300519]; PINX1 (IntAct) [PMID 17353931]; PLEKHA4 (BioGRID) [PMID 31091453]; POU5F1 (BioGRID) [PMID 21151833, 26687479]; PPP1CC (BioGRID) [PMID 30344098]; PPT1 (BioGRID) [PMID 26217791]; PRAME (BioGRID) [PMID 22912744]; PRC1 (BioGRID) [PMID 31586073]; PRKN (BioGRID) [PMID 24244333, 35256949, 35509820]; PRKRA (BioGRID) [PMID 33961781]; PRPF8 (BioGRID) [PMID 28515276]; PSME3 (BioGRID) [PMID 29934401]; PSPC1 (BioGRID) [PMID 35271311]; PTEN (BioGRID) [PMID 31685992]; PTPN6 (IntAct/BioGRID) [PMID 31980649]; PXN (BIND) [PMID 15163412]; RACK1 (IntAct/BioGRID) [PMID 15047060, 25901680, 29143818, 35271311]; RAD21 (BioGRID) [PMID 22145905]; RAN (IntAct) [PMID 15047060]; RANBP9 (BioGRID) [PMID 34383978]; RARA (BioGRID) [PMID 26496610, 35271311]; RBM28 (BioGRID) [PMID 33961781]; RBM39 (BioGRID) [PMID 28302793, 35271311].
RPL22 interacts with RBM42 (BioGRID) [PMID 35271311]; RBM8A (BioGRID) [PMID 35271311]; RBX1 (BioGRID) [PMID 30349055]; RC3H1 (BioGRID) [PMID 26170170, 30209976]; RC3H2 (BioGRID) [PMID 30209976]; RECQL4 (BioGRID) [PMID 29229926]; REST (BioGRID) [PMID 27976729]; RIN3 (IntAct/BioGRID) [PMID 32552912]; RIOK1 (BioGRID) [PMID 21081503]; RNF113A (BioGRID) [PMID 35819319]; RNF2 (BioGRID) [PMID 24457600]; RNF8 (BioGRID) [PMID 35831895]; RPL10 (IntAct/BioGRID) [PMID 26344197, 26496610]; RPL10A (IntAct/BioGRID) [PMID 22939629, 25901680, 26344197, 29143818, 35831314]; RPL10L (IntAct/BioGRID) [PMID 22939629, 25901680, 29143818, 33479117]; RPL11 (IntAct/BioGRID) [PMID 15047060, 22939629, 25901680, 26344197, 29143818, 29207594 and 3 more]; RPL12 (IntAct/BioGRID) [PMID 22939629, 26184334, 26344197, 35831314]; RPL13 (IntAct/BioGRID) [PMID 22939629, 25901680, 26344197, 29143818, 33479117, 35271311 and 1 more]; RPL13A (IntAct/BioGRID) [PMID 25901680, 26344197, 29143818, 33479117]; RPL14 (IntAct/BioGRID) [PMID 22939629, 25901680, 26344197, 29143818, 33479117]; RPL15 (IntAct/BioGRID) [PMID 22939629, 25901680, 26344197, 29143818, 33479117]; RPL17 (IntAct/BioGRID) [PMID 22939629, 25901680, 29143818, 33479117, 35831314]; RPL18 (IntAct/BioGRID) [PMID 15047060, 22939629, 25901680, 26344197, 29143818, 33479117]; RPL18A (IntAct/BioGRID) [PMID 22939629, 25901680, 26344197, 29143818, 33479117]; RPL19 (IntAct/BioGRID) [PMID 22939629, 25901680, 26344197, 29143818, 33479117, 35271311].
RPL22 interacts with RPL21 (IntAct/BioGRID) [PMID 22939629, 25901680, 26344197, 29143818, 33479117]; RPL23 (IntAct/BioGRID) [PMID 22939629, 25901680, 26344197, 29143818, 35831314]; RPL23A (IntAct/BioGRID) [PMID 22939629, 25901680, 26344197, 29143818, 33479117, 35831314]; RPL24 (IntAct/BioGRID) [PMID 22939629, 25901680, 26344197, 29143818, 33479117, 35831314]; RPL26 (IntAct/BioGRID) [PMID 25901680, 26344197, 29143818, 33479117]; RPL26L1 (BioGRID) [PMID 26344197, 33961781]; RPL27 (IntAct/BioGRID) [PMID 25901680, 26344197, 29143818, 33479117, 35831314]; RPL27A (IntAct/BioGRID) [PMID 22939629, 25901680, 26344197, 29143818, 33479117]; RPL28 (IntAct) [PMID 25901680, 29143818, 33479117]; RPL29 (IntAct/BioGRID) [PMID 25901680, 29143818, 33479117, 35831314]; RPL3 (IntAct/BioGRID) [PMID 25901680, 26344197, 29143818, 33479117]; RPL30 (IntAct/BioGRID) [PMID 22939629, 25901680, 26344197, 29143818, 33479117, 35831314]; RPL31 (IntAct/BioGRID) [PMID 22939629, 25901680, 26344197, 29143818, 35831314]; RPL32 (IntAct/BioGRID) [PMID 25901680, 29143818, 33479117, 33961781]; RPL34 (IntAct/BioGRID) [PMID 25901680, 26344197, 29143818, 33479117]; RPL35 (IntAct/BioGRID) [PMID 25901680, 26344197, 29143818, 33479117]; RPL35A (IntAct/BioGRID) [PMID 25901680, 26344197, 29143818, 33479117]; RPL36 (IntAct/BioGRID) [PMID 25901680, 26344197, 29143818, 33479117]; RPL36A (IntAct) [PMID 25901680, 29143818, 33479117]; RPL37 (IntAct/BioGRID) [PMID 25901680, 29143818, 33479117, 35831314]; RPL37A (IntAct/BioGRID) [PMID 22939629, 25901680, 26344197, 29143818, 33479117]; RPL38 (IntAct/BioGRID) [PMID 25901680, 26344197, 29143818, 33479117, 35831314]; RPL39 (IntAct) [PMID 25901680, 29143818, 33479117]; RPL4 (IntAct/BioGRID) [PMID 22939629, 25901680, 26344197, 29143818, 33479117, 35271311 and 1 more]; RPL41 (IntAct) [PMID 25901680, 29143818].
RPL22 interacts with RPL5 (IntAct/BioGRID) [PMID 22939629, 25901680, 26344197, 29143818, 29207594, 33479117 and 3 more]; RPL6 (IntAct/BioGRID) [PMID 22939629, 25901680, 26344197, 29143818, 33479117, 35831314]; RPL7 (IntAct/BioGRID) [PMID 15047060, 22939629, 25901680, 26344197, 29143818, 33479117]; RPL7A (IntAct/BioGRID) [PMID 15047060, 22939629, 25901680, 26344197, 29143818, 33479117 and 1 more]; RPL8 (IntAct/BioGRID) [PMID 25901680, 26344197, 29143818, 33479117]; RPL9 (IntAct/BioGRID) [PMID 25901680, 26344197, 29143818, 33479117]; RPL9P7 (IntAct/BioGRID) [PMID 25901680, 26344197, 29143818, 33479117]; RPL9P8 (IntAct/BioGRID) [PMID 25901680, 26344197, 29143818, 33479117]; RPLP0 (IntAct/BioGRID) [PMID 15047060, 22939629, 26344197, 35831314]; RPLP0P6 (BioGRID) [PMID 22939629]; RPLP1 (IntAct) [PMID 15047060]; RPLP2 (BioGRID) [PMID 26344197, 35831314]; RPS10 (IntAct/BioGRID) [PMID 15047060, 25901680, 26344197, 29143818]; RPS11 (IntAct/BioGRID) [PMID 22939629, 25901680, 26344197, 29143818]; RPS12 (IntAct/BioGRID) [PMID 15047060, 26344197, 29143818]; RPS13 (IntAct/BioGRID) [PMID 15047060, 22939629, 25901680, 26184334, 26344197, 29143818]; RPS14 (IntAct/BioGRID) [PMID 25901680, 26184334, 26344197, 29143818]; RPS15 (IntAct/BioGRID) [PMID 25901680, 26344197, 29143818]; RPS15A (IntAct/BioGRID) [PMID 25901680, 26344197, 29143818]; RPS16 (IntAct/BioGRID) [PMID 22939629, 25901680, 26344197, 29143818, 35271311]; RPS17 (IntAct/BioGRID) [PMID 22939629, 25901680, 29143818]; RPS18 (IntAct/BioGRID) [PMID 15047060, 25901680, 26184334, 26344197, 29143818]; RPS19 (IntAct/BioGRID) [PMID 15047060, 22939629, 25901680, 26344197, 29143818]; RPS2 (IntAct/BioGRID) [PMID 22939629, 25901680, 26344197, 29143818]; RPS20 (IntAct/BioGRID) [PMID 25901680, 26344197, 29143818].
RPL22 interacts with RPS21 (IntAct/BioGRID) [PMID 22939629, 25901680, 29143818]; RPS23 (IntAct/BioGRID) [PMID 22939629, 25901680, 26344197, 29143818]; RPS24 (IntAct/BioGRID) [PMID 15047060, 22939629, 25901680, 29143818]; RPS25 (IntAct/BioGRID) [PMID 25901680, 26344197, 29143818]; RPS26 (IntAct/BioGRID) [PMID 22939629, 25901680, 26344197, 29143818]; RPS27 (IntAct/BioGRID) [PMID 25901680, 26344197, 29143818]; RPS27A (IntAct/BioGRID) [PMID 22939629, 25901680, 29143818]; RPS27L (BioGRID) [PMID 22939629]; RPS28 (IntAct) [PMID 25901680, 29143818]; RPS29 (IntAct) [PMID 25901680, 29143818]; RPS3 (IntAct/BioGRID) [PMID 22939629, 25901680, 26344197, 29143818]; RPS3A (IntAct/BioGRID) [PMID 15047060, 22939629, 25901680, 26344197, 29143818]; RPS4X (IntAct/BioGRID) [PMID 15047060, 22939629, 25901680, 26344197, 29143818]; RPS5 (IntAct/BioGRID) [PMID 25901680, 26344197, 29143818]; RPS6 (IntAct/BioGRID) [PMID 22939629, 25901680, 26344197, 29143818]; RPS7 (IntAct/BioGRID) [PMID 15047060, 25901680, 26344197, 29143818]; RPS8 (IntAct/BioGRID) [PMID 15047060, 22939629, 25901680, 26344197, 29143818]; RPS9 (IntAct/BioGRID) [PMID 15047060, 25901680, 26344197, 29143818]; RPSA (IntAct/BioGRID) [PMID 15047060, 22939629, 25901680, 26344197, 29143818]; RRP1B (BioGRID) [PMID 33961781]; RSBN1L (BioGRID) [PMID 33961781]; SDCBP (IntAct/BioGRID) [PMID 27107012, 32296183]; SDCBP2 (IntAct/BioGRID) [PMID 27107012, 32296183]; SEC61B (BioGRID) [PMID 35271311]; SIN3B (BioGRID) [PMID 33961781].
RPL22 interacts with SLC26A4-AS1 (BioGRID) [PMID 32939012]; SMURF1 (BioGRID) [PMID 23184937]; SNAPC1 (BioGRID) [PMID 33961781]; SNAPC4 (BioGRID) [PMID 33961781]; SNRNP70 (BioGRID) [PMID 29802200]; SNW1 (IntAct) [PMID 20467437]; SPDL1 (BioGRID) [PMID 30258100]; SPRTN (BioGRID) [PMID 33567341]; SREK1 (BioGRID) [PMID 33961781]; SRP14 (BioGRID) [PMID 35271311]; SRP19 (BioGRID) [PMID 35271311]; SRP68 (BioGRID) [PMID 35271311]; SRP72 (BioGRID) [PMID 35271311]; SRP9 (BioGRID) [PMID 35271311]; SRPK2 (IntAct/BioGRID) [PMID 23602568]; SRRM2 (BioGRID) [PMID 33961781]; SRSF1 (IntAct) [PMID 26184334]; SSB (BioGRID) [PMID 35271311]; SSRP1 (IntAct) [PMID 15047060]; STAC3 (IntAct/BioGRID) [PMID 32296183]; STAU1 (BioGRID) [PMID 30948266, 33961781, 36232890]; STRAP (BioGRID) [PMID 22939629]; SURF6 (IntAct/BioGRID) [PMID 32296183]; TARDBP (BioGRID) [PMID 20020773]; THAP1 (IntAct/BioGRID) [PMID 32296183].
RPL22 interacts with THOC5 (IntAct/BioGRID) [PMID 26496610]; TLE2 (BioGRID) [PMID 37689310]; TMBIM4 (IntAct) [PMID 17353931]; TMEM147 (BioGRID) [PMID 35271311]; TNF (BioGRID) [PMID 27545878]; TNPO1 (IntAct) [PMID 15047060]; TNRC18 (BioGRID) [PMID 33961781]; TOP2A (BioGRID) [PMID 35271311]; TOP3B (IntAct/BioGRID) [PMID 24981860]; TPT1 (IntAct/BioGRID) [PMID 27607350, 35271311]; TRIM25 (BioGRID) [PMID 29117863]; TRIM31 (BioGRID) [PMID 34650049]; TRIM37 (BioGRID) [PMID 33194618]; TRIM67 (BioGRID) [PMID 36215168]; TUBA1A (IntAct) [PMID 15047060]; TUBB (IntAct) [PMID 15047060]; TUBG1 (BioGRID) [PMID 23443559]; UBA52 (IntAct) [PMID 25901680, 29143818, 33479117]; UBB (IntAct) [PMID 15047060]; UBC (BioGRID) [PMID 16196087]; UBE3A (BioGRID) [PMID 29511261]; UBL4A (BioGRID) [PMID 23246001]; UBTF (BioGRID) [PMID 33961781]; UFL1 (BioGRID) [PMID 32807901]; URB1 (BioGRID) [PMID 33961781].
RPL22 interacts with USP14 (BioGRID) [PMID 30425250]; VANGL1 (BioGRID) [PMID 33961781]; VANGL2 (BioGRID) [PMID 33961781]; VCAM1 (IntAct/BioGRID) [PMID 19738201, 22623428]; VCP (BioGRID) [PMID 23443559]; VDAC1 (IntAct) [PMID 15047060]; VDAC2 (IntAct) [PMID 15047060]; VDAC3 (IntAct) [PMID 15047060]; VHL (IntAct) [PMID 17353931]; VIM (IntAct) [PMID 15047060]; VIRMA (BioGRID) [PMID 29507755]; VRK1 (BioGRID) [PMID 28927264]; WDR5 (BioGRID) [PMID 33022573]; WDR76 (BioGRID) [PMID 25817432]; WDR89 (BioGRID) [PMID 33961781]; WSB2 (BioGRID) [PMID 37689310]; WWP2 (BioGRID) [PMID 31048545]; YBX1 (IntAct/BioGRID) [PMID 15047060, 33961781]; YWHAE (IntAct) [PMID 26184334]; YWHAG (IntAct) [PMID 26184334]; ZBTB24 (BioGRID) [PMID 33961781]; ZC3H10 (BioGRID) [PMID 33961781]; ZC3H18 (IntAct/BioGRID) [PMID 29298432]; ZCCHC10 (IntAct/BioGRID) [PMID 32296183]; ZCCHC17 (BioGRID) [PMID 33961781, 35271311].
RPL22 interacts with ZFP36L2 (BioGRID) [PMID 29449217]; ZMYND8 (BioGRID) [PMID 25593309]; ZNF48 (BioGRID) [PMID 33961781]; ZRANB1 (BioGRID) [PMID 35944360].
RPL22 is in a complex with ACTA2 (CORUM) [PMID 12777385]; ACTG2 (CORUM) [PMID 12777385]; BRIX1 (CORUM) [PMID 12777385]; DDX21 (CORUM) [PMID 12777385]; DHX9 (CORUM) [PMID 12777385]; EBNA1BP2 (CORUM) [PMID 12777385]; EEF1A1 (CORUM) [PMID 12777385]; EEF2 (CORUM) [PMID 12777385]; FAU (CORUM) [PMID 14681386]; FBL (CORUM) [PMID 12777385]; GNL3 (CORUM) [PMID 12777385]; H1-10 (CORUM) [PMID 12777385]; H1-3 (CORUM) [PMID 12777385]; H2BC14 (CORUM) [PMID 12777385]; HNRNPA1 (CORUM) [PMID 12777385]; HNRNPM (CORUM) [PMID 12777385]; HNRNPU (CORUM) [PMID 12777385]; IGF2BP1 (CORUM) [PMID 12777385]; ILF2 (CORUM) [PMID 12777385]; ILF3 (CORUM) [PMID 12777385]; LUC7L2 (CORUM) [PMID 12777385]; LYAR (CORUM) [PMID 12777385]; MYBBP1A (CORUM) [PMID 12777385]; NAP1L1 (CORUM) [PMID 12777385]; NCL (CORUM) [PMID 12777385].
RPL22 is in a complex with NOLC1 (CORUM) [PMID 12777385]; NOP56 (CORUM) [PMID 12777385]; NOP58 (CORUM) [PMID 12777385]; NPM1 (CORUM) [PMID 12777385]; PWP1 (CORUM) [PMID 12777385]; RBM28 (CORUM) [PMID 12777385]; RPL10 (CORUM) [PMID 12777385, 14681386]; RPL10A (CORUM) [PMID 12777385, 14681386]; RPL11 (CORUM) [PMID 12777385, 14681386]; RPL12 (CORUM) [PMID 12777385, 14681386]; RPL13 (CORUM) [PMID 12777385, 14681386]; RPL13A (CORUM) [PMID 12777385, 14681386]; RPL14 (CORUM) [PMID 12777385, 14681386]; RPL15 (CORUM) [PMID 12777385, 14681386]; RPL17 (CORUM) [PMID 12777385, 14681386]; RPL18 (CORUM) [PMID 12777385, 14681386]; RPL18A (CORUM) [PMID 12777385, 14681386]; RPL19 (CORUM) [PMID 12777385, 14681386]; RPL21 (CORUM) [PMID 12777385, 14681386]; RPL23 (CORUM) [PMID 12777385, 14681386]; RPL23A (CORUM) [PMID 12777385, 14681386]; RPL24 (CORUM) [PMID 12777385, 14681386]; RPL26 (CORUM) [PMID 12777385, 14681386]; RPL27 (CORUM) [PMID 12777385, 14681386]; RPL27A (CORUM) [PMID 12777385, 14681386].
RPL22 is in a complex with RPL28 (CORUM) [PMID 12777385, 14681386]; RPL29 (CORUM) [PMID 12777385, 14681386]; RPL3 (CORUM) [PMID 12777385, 14681386]; RPL30 (CORUM) [PMID 12777385, 14681386]; RPL31 (CORUM) [PMID 12777385, 14681386]; RPL32 (CORUM) [PMID 12777385, 14681386]; RPL34 (CORUM) [PMID 14681386]; RPL35 (CORUM) [PMID 12777385, 14681386]; RPL35A (CORUM) [PMID 12777385, 14681386]; RPL36 (CORUM) [PMID 12777385, 14681386]; RPL36A (CORUM) [PMID 12777385, 14681386]; RPL37 (CORUM) [PMID 14681386]; RPL37A (CORUM) [PMID 12777385, 14681386]; RPL38 (CORUM) [PMID 14681386]; RPL39 (CORUM) [PMID 12777385, 14681386]; RPL4 (CORUM) [PMID 12777385, 14681386]; RPL41 (CORUM) [PMID 14681386]; RPL5 (CORUM) [PMID 12777385, 14681386]; RPL6 (CORUM) [PMID 12777385, 14681386]; RPL7 (CORUM) [PMID 12777385, 14681386]; RPL7A (CORUM) [PMID 12777385, 14681386]; RPL8 (CORUM) [PMID 12777385, 14681386]; RPL9 (CORUM) [PMID 12777385, 14681386]; RPL9P7 (CORUM) [PMID 12777385, 14681386]; RPL9P8 (CORUM) [PMID 12777385, 14681386].
RPL22 is in a complex with RPLP0 (CORUM) [PMID 12777385, 14681386]; RPLP1 (CORUM) [PMID 12777385, 14681386]; RPLP2 (CORUM) [PMID 12777385, 14681386]; RPS10 (CORUM) [PMID 14681386]; RPS11 (CORUM) [PMID 12777385, 14681386]; RPS12 (CORUM) [PMID 12777385, 14681386]; RPS13 (CORUM) [PMID 12777385, 14681386]; RPS14 (CORUM) [PMID 12777385, 14681386]; RPS15 (CORUM) [PMID 12777385, 14681386]; RPS15A (CORUM) [PMID 12777385, 14681386]; RPS16 (CORUM) [PMID 12777385, 14681386]; RPS17 (CORUM) [PMID 12777385, 14681386]; RPS18 (CORUM) [PMID 12777385, 14681386]; RPS19 (CORUM) [PMID 14681386]; RPS2 (CORUM) [PMID 12777385, 14681386]; RPS20 (CORUM) [PMID 14681386]; RPS21 (CORUM) [PMID 14681386]; RPS23 (CORUM) [PMID 12777385, 14681386]; RPS24 (CORUM) [PMID 12777385, 14681386]; RPS25 (CORUM) [PMID 14681386]; RPS26 (CORUM) [PMID 14681386]; RPS27 (CORUM) [PMID 14681386]; RPS27A (CORUM) [PMID 14681386]; RPS28 (CORUM) [PMID 14681386]; RPS29 (CORUM) [PMID 12777385, 14681386].
RPL22 is in a complex with RPS3 (CORUM) [PMID 14681386]; RPS3A (CORUM) [PMID 12777385, 14681386]; RPS4X (CORUM) [PMID 14681386]; RPS4Y1 (CORUM) [PMID 14681386]; RPS5 (CORUM) [PMID 14681386]; RPS6 (CORUM) [PMID 12777385, 14681386]; RPS7 (CORUM) [PMID 12777385, 14681386]; RPS8 (CORUM) [PMID 12777385, 14681386]; RPS9 (CORUM) [PMID 12777385, 14681386]; RPSA (CORUM) [PMID 14681386]; RSL1D1 (CORUM) [PMID 12777385]; SCYL2 (CORUM) [PMID 12777385]; SLC25A5 (CORUM) [PMID 12777385]; SNU13 (CORUM) [PMID 12777385]; SRP14 (CORUM) [PMID 12777385]; SRPK1 (CORUM) [PMID 12777385]; TCOF1 (CORUM) [PMID 12777385]; TOP1 (CORUM) [PMID 12777385]; TUBA1A (CORUM) [PMID 12777385]; TUBB1 (CORUM) [PMID 12777385]; TUFM (CORUM) [PMID 12777385]; U2AF1 (CORUM) [PMID 12777385]; U2AF2 (CORUM) [PMID 12777385]; UBA52 (CORUM) [PMID 14681386]; YBX1 (CORUM) [PMID 12777385].